# beta-1,3-galactosyltransferase activity (GO:0048531)

Organism: Caenorhabditis elegans
Source: WormEnrichr library GO Molecular Function 2018
Set type: genes annotated to a Gene Ontology molecular function

Genes (13):
- B0024.15 (Hexosyltransferase)
- B0024.3 (CX domain-containing protein)
- bus-22 (uncharacterized protein)
- bus-4 (N-acetylgalactosaminide beta-1,3-galactosyltransferase)
- C02H6.1 (N-acetylgalactosaminide beta-1,3-galactosyltransferase)
- C16D9.6 (N-acetylgalactosaminide beta-1,3-galactosyltransferase)
- C17A2.3 (N-acetylgalactosaminide beta-1,3-galactosyltransferase)
- C38H2.2 (Glycoprotein-N-acetylgalactosamine 3-beta-galactosyltransferase 1)
- E03H4.3 (N-acetylgalactosaminide beta-1,3-galactosyltransferase)
- F56H6.1 (N-acetylgalactosaminide beta-1,3-galactosyltransferase)
- T09E11.12 (pseudo)
- W09D10.5 (N-acetylgalactosaminide beta-1,3-galactosyltransferase)
- Y38C1AB.1 (N-acetylgalactosaminide beta-1,3-galactosyltransferase)
